microRNA set: Prostate cancer
Species: Homo sapiens
Database: miEAA, MNDR precursor

microRNAs (461):
hsa-let-7a-1, hsa-let-7a-2, hsa-let-7a-3, hsa-let-7b, hsa-let-7c, hsa-let-7d, hsa-let-7e, hsa-let-7f-1, hsa-let-7f-2, hsa-let-7g, hsa-let-7i, hsa-mir-1-1, hsa-mir-1-2, hsa-mir-100, hsa-mir-101-1, hsa-mir-101-2, hsa-mir-103a-1, hsa-mir-103a-2, hsa-mir-103b-1, hsa-mir-103b-2, hsa-mir-105-1, hsa-mir-105-2, hsa-mir-106a, hsa-mir-106b, hsa-mir-107,
hsa-mir-10a, hsa-mir-10b, hsa-mir-1180, hsa-mir-1181, hsa-mir-1202, hsa-mir-122, hsa-mir-1224, hsa-mir-1228, hsa-mir-1229, hsa-mir-1231, hsa-mir-1233-1, hsa-mir-1233-2, hsa-mir-1234, hsa-mir-124-1, hsa-mir-124-2, hsa-mir-124-3, hsa-mir-1245b, hsa-mir-1246, hsa-mir-1249, hsa-mir-1258, hsa-mir-125a, hsa-mir-125b-1, hsa-mir-125b-2, hsa-mir-126, hsa-mir-1260a,
hsa-mir-1266, hsa-mir-127, hsa-mir-1271, hsa-mir-1273c, hsa-mir-128-1, hsa-mir-128-2, hsa-mir-1285-1, hsa-mir-1285-2, hsa-mir-1286, hsa-mir-129-1, hsa-mir-129-2, hsa-mir-1290, hsa-mir-1293, hsa-mir-1297, hsa-mir-1299, hsa-mir-1301, hsa-mir-1302-1, hsa-mir-1302-2, hsa-mir-1302-3, hsa-mir-1302-4, hsa-mir-1302-5, hsa-mir-1302-6, hsa-mir-1302-7, hsa-mir-1302-8, hsa-mir-1307,
hsa-mir-130a, hsa-mir-130b, hsa-mir-132, hsa-mir-1322, hsa-mir-1323, hsa-mir-133a-1, hsa-mir-133a-2, hsa-mir-133b, hsa-mir-134, hsa-mir-135a-1, hsa-mir-135a-2, hsa-mir-135b, hsa-mir-136, hsa-mir-137, hsa-mir-138-1, hsa-mir-138-2, hsa-mir-139, hsa-mir-140, hsa-mir-141, hsa-mir-142, hsa-mir-143, hsa-mir-144, hsa-mir-145, hsa-mir-1469, hsa-mir-146a,
hsa-mir-146b, hsa-mir-1471, hsa-mir-148a, hsa-mir-148b, hsa-mir-149, hsa-mir-150, hsa-mir-151a, hsa-mir-152, hsa-mir-153-1, hsa-mir-153-2, hsa-mir-154, hsa-mir-155, hsa-mir-15a, hsa-mir-15b, hsa-mir-16-1, hsa-mir-16-2, hsa-mir-17, hsa-mir-181a-1, hsa-mir-181a-2, hsa-mir-181b-1, hsa-mir-181b-2, hsa-mir-181c, hsa-mir-182, hsa-mir-1827, hsa-mir-183,
hsa-mir-184, hsa-mir-185, hsa-mir-186, hsa-mir-187, hsa-mir-188, hsa-mir-18a, hsa-mir-18b, hsa-mir-1909, hsa-mir-191, hsa-mir-1915, hsa-mir-192, hsa-mir-193a, hsa-mir-194-1, hsa-mir-194-2, hsa-mir-195, hsa-mir-196a-1, hsa-mir-196b, hsa-mir-197, hsa-mir-198, hsa-mir-199a-1, hsa-mir-199a-2, hsa-mir-199b, hsa-mir-19a, hsa-mir-19b-1, hsa-mir-19b-2,
hsa-mir-200a, hsa-mir-200b, hsa-mir-200c, hsa-mir-202, hsa-mir-203a, hsa-mir-204, hsa-mir-205, hsa-mir-206, hsa-mir-208a, hsa-mir-208b, hsa-mir-20a, hsa-mir-20b, hsa-mir-21, hsa-mir-210, hsa-mir-211, hsa-mir-2110, hsa-mir-212, hsa-mir-214, hsa-mir-215, hsa-mir-216a, hsa-mir-216b, hsa-mir-217, hsa-mir-218-1, hsa-mir-218-2, hsa-mir-219a-1,
hsa-mir-219a-2, hsa-mir-22, hsa-mir-221, hsa-mir-222, hsa-mir-223, hsa-mir-224, hsa-mir-2355, hsa-mir-23a, hsa-mir-23b, hsa-mir-24-1, hsa-mir-24-2, hsa-mir-25, hsa-mir-26a-1, hsa-mir-26a-2, hsa-mir-26b, hsa-mir-27a, hsa-mir-27b, hsa-mir-28, hsa-mir-2861, hsa-mir-296, hsa-mir-298, hsa-mir-299, hsa-mir-29a, hsa-mir-29b-1, hsa-mir-29b-2,
hsa-mir-29c, hsa-mir-301a, hsa-mir-301b, hsa-mir-302a, hsa-mir-302b, hsa-mir-302c, hsa-mir-302d, hsa-mir-302e, hsa-mir-302f, hsa-mir-30a, hsa-mir-30b, hsa-mir-30c-1, hsa-mir-30c-2, hsa-mir-30d, hsa-mir-30e, hsa-mir-31, hsa-mir-3130-1, hsa-mir-3130-2, hsa-mir-3148, hsa-mir-3151, hsa-mir-3179-1, hsa-mir-3179-2, hsa-mir-3179-3, hsa-mir-3186, hsa-mir-3196,
hsa-mir-32, hsa-mir-320a, hsa-mir-320b-1, hsa-mir-320b-2, hsa-mir-320c-1, hsa-mir-320c-2, hsa-mir-320d-1, hsa-mir-320d-2, hsa-mir-323b, hsa-mir-324, hsa-mir-325, hsa-mir-326, hsa-mir-328, hsa-mir-329-1, hsa-mir-329-2, hsa-mir-330, hsa-mir-331, hsa-mir-335, hsa-mir-337, hsa-mir-338, hsa-mir-339, hsa-mir-33a, hsa-mir-33b, hsa-mir-340, hsa-mir-342,
hsa-mir-345, hsa-mir-346, hsa-mir-34a, hsa-mir-34b, hsa-mir-34c, hsa-mir-361, hsa-mir-362, hsa-mir-363, hsa-mir-365a, hsa-mir-365b, hsa-mir-367, hsa-mir-369, hsa-mir-370, hsa-mir-372, hsa-mir-373, hsa-mir-374a, hsa-mir-374b, hsa-mir-375, hsa-mir-376a-1, hsa-mir-376a-2, hsa-mir-376b, hsa-mir-376c, hsa-mir-377, hsa-mir-378a, hsa-mir-379,
hsa-mir-380, hsa-mir-381, hsa-mir-382, hsa-mir-383, hsa-mir-384, hsa-mir-3940, hsa-mir-410, hsa-mir-411, hsa-mir-421, hsa-mir-422a, hsa-mir-423, hsa-mir-424, hsa-mir-425, hsa-mir-4257, hsa-mir-429, hsa-mir-4306, hsa-mir-431, hsa-mir-432, hsa-mir-433, hsa-mir-448, hsa-mir-449a, hsa-mir-449b, hsa-mir-449c, hsa-mir-450a-1, hsa-mir-450a-2,
hsa-mir-450b, hsa-mir-451b, hsa-mir-452, hsa-mir-454, hsa-mir-455, hsa-mir-466, hsa-mir-483, hsa-mir-487a, hsa-mir-489, hsa-mir-490, hsa-mir-491, hsa-mir-492, hsa-mir-493, hsa-mir-495, hsa-mir-497, hsa-mir-498, hsa-mir-499a, hsa-mir-499b, hsa-mir-500a, hsa-mir-500b, hsa-mir-501, hsa-mir-502, hsa-mir-503, hsa-mir-504, hsa-mir-505,
hsa-mir-506, hsa-mir-508, hsa-mir-509-1, hsa-mir-509-2, hsa-mir-509-3, hsa-mir-510, hsa-mir-512-1, hsa-mir-512-2, hsa-mir-513a-1, hsa-mir-513a-2, hsa-mir-513b, hsa-mir-513c, hsa-mir-514a-1, hsa-mir-514a-2, hsa-mir-514a-3, hsa-mir-515-1, hsa-mir-515-2, hsa-mir-516a-1, hsa-mir-516a-2, hsa-mir-516b-1, hsa-mir-516b-2, hsa-mir-517a, hsa-mir-517c, hsa-mir-518a-1, hsa-mir-518a-2,
hsa-mir-518b, hsa-mir-518c, hsa-mir-518e, hsa-mir-518f, hsa-mir-519a-1, hsa-mir-519a-2, hsa-mir-519b, hsa-mir-519c, hsa-mir-519d, hsa-mir-519e, hsa-mir-520a, hsa-mir-520c, hsa-mir-520d, hsa-mir-520e, hsa-mir-520f, hsa-mir-520g, hsa-mir-521-1, hsa-mir-521-2, hsa-mir-522, hsa-mir-523, hsa-mir-524, hsa-mir-525, hsa-mir-526a-1, hsa-mir-526a-2, hsa-mir-526b,
hsa-mir-532, hsa-mir-539, hsa-mir-542, hsa-mir-543, hsa-mir-544a, hsa-mir-544b, hsa-mir-548a-1, hsa-mir-548a-2, hsa-mir-548a-3, hsa-mir-548b, hsa-mir-548c, hsa-mir-548d-1, hsa-mir-548d-2, hsa-mir-550a-1, hsa-mir-550a-2, hsa-mir-550a-3, hsa-mir-550b-1, hsa-mir-550b-2, hsa-mir-552, hsa-mir-561, hsa-mir-569, hsa-mir-570, hsa-mir-573, hsa-mir-577, hsa-mir-583,
hsa-mir-584, hsa-mir-588, hsa-mir-590, hsa-mir-592, hsa-mir-593, hsa-mir-596, hsa-mir-598, hsa-mir-599, hsa-mir-605, hsa-mir-613, hsa-mir-614, hsa-mir-615, hsa-mir-617, hsa-mir-618, hsa-mir-624, hsa-mir-625, hsa-mir-632, hsa-mir-633, hsa-mir-640, hsa-mir-646, hsa-mir-652, hsa-mir-655, hsa-mir-657, hsa-mir-659, hsa-mir-660,
hsa-mir-663a, hsa-mir-668, hsa-mir-671, hsa-mir-675, hsa-mir-7-1, hsa-mir-7-2, hsa-mir-7-3, hsa-mir-711, hsa-mir-718, hsa-mir-744, hsa-mir-758, hsa-mir-765, hsa-mir-766, hsa-mir-767, hsa-mir-802, hsa-mir-873, hsa-mir-874, hsa-mir-885, hsa-mir-9-1, hsa-mir-9-2, hsa-mir-9-3, hsa-mir-92a-1, hsa-mir-92a-2, hsa-mir-92b, hsa-mir-93,
hsa-mir-938, hsa-mir-940, hsa-mir-941-1, hsa-mir-941-3, hsa-mir-941-4, hsa-mir-942, hsa-mir-95, hsa-mir-96, hsa-mir-98, hsa-mir-99a, hsa-mir-99b
